skeletal muscle satellite cell maintenance involved in skeletal muscle regeneration
Homo sapiens, Gene Ontology annotations

Any process by which the number of skeletal muscle satellite cells in a skeletal muscle is maintained during muscle regeneration. There are at least three mechanisms by which this is achieved. Skeletal muscle satellite stem cell asymmetric division ensures satellite stem cell numbers are kept constant. Symmetric division of these cells amplifies the number of skeletal muscle satellite stem cells. Some adult skeletal muscle myoblasts (descendants of activated satellite cells) can develop back into quiescent satellite cells, replenishing the overall pool of satellite cells.

Identifier: GO:0014834
Synonyms: satellite cell compartment self-renewal involved in skeletal muscle regeneration; satellite cell population maintenance
Parent terms: is a maintenance of cell number; part of skeletal muscle tissue regeneration
Aspect: biological process
Evidence codes: IDA direct assay; IEA electronic annotation

Genes annotated directly (2):
- SELENON (selenoprotein N): involved in, IEA
- IGF1 (insulin like growth factor 1): involved in, IDA PMID:17531227
